Gene list: ATP generation from poly-ADP-D-ribose (GO:1990966)
Species: Drosophila melanogaster
Database: FlyEnrichr library GO Biological Process GeneRIF
Set type: genes linked to the term through PubMed papers that mention both

Genes (10):
- Sod2 (Superoxide dismutase 2 (Mn))
- Egfr (Epidermal growth factor receptor)
- w (white)
- ncd (non-claret disjunctional)
- Ada (Adenosine deaminase)
- OSCP1 (Organic solute carrier partner 1)
- Sxl (Sex lethal)
- Nct (Nicastrin)
- Appl (beta amyloid protein precursor-like)
- Lsd-1 (Lipid storage droplet-1)
